Organism: Caenorhabditis elegans
Source: Alliance of Genome Resources disease annotations
Evidence codes: IEA electronic annotation

Associated genes (6):
- C35A11.4 (Major facilitator superfamily (MFS) profile domain-containing protein): implicated via orthology, IEA based on SLC2A1 (Hsa)
- F13B12.2 (Major facilitator superfamily (MFS) profile domain-containing protein): implicated via orthology, IEA based on SLC2A1 (Hsa)
- F53H8.3 (Major facilitator superfamily (MFS) profile domain-containing protein): implicated via orthology, IEA based on SLC2A1 (Hsa)
- fdgt-1 (Facilitated glucose transporter protein 1): implicated via orthology, IEA based on SLC2A1 (Hsa)
- K08F9.1 (Major facilitator superfamily (MFS) profile domain-containing protein): implicated via orthology, IEA based on SLC2A1 (Hsa)
- R09B5.11 (Facilitated glucose transporter homolog): implicated via orthology, IEA based on SLC2A1 (Hsa)

Disease: myelomeningocele
A spina bifida characterized by protrusion of the spinal cord through an opening, covered by meningeal membranes.
Identifier: DOID:0060326
Synonyms: acquired meningomyelocele; acquired meningomyeloceles; Acquired Myelomeningocele; acquired myelomeningoceles; meningomyelocele; Meningomyeloceles
Parent terms: is a spina bifida; is a neural tube defect; is a spinal cord disease
